Set: Aphakia
Species: Homo sapiens
Database: Harmonizome dataset DisGeNET Gene-Disease Associations
Description: absence of the crystalline lens of the eye (Mammalian Phenotype Ontology, MP_0003078)
Link: https://www.disgenet.org/browser/0/1/0/C1853230
Set type: disease
Association: gene-disease associations curated from genetic association studies
Measurement: genetic association by data aggregation from genome-wide association and other genetic association studies

Genes (17):
- ADK (adenosine kinase)
- ALB (albumin)
- CPA1 (carboxypeptidase A1)
- CPA2 (carboxypeptidase A2)
- CPB1 (carboxypeptidase B1)
- CRIM1 (cysteine rich transmembrane BMP regulator 1)
- CRYAB (crystallin alpha B)
- CYP4F3 (cytochrome P450 family 4 subfamily F member 3)
- FOXE3 (forkhead box E3)
- GRM5 (glutamate metabotropic receptor 5)
- IFNG (interferon gamma)
- NTM (neurotrimin)
- PAX6 (paired box 6)
- PITX3 (paired like homeodomain 3)
- PTCH1 (patched 1)
- SOD2 (superoxide dismutase 2)
- TP53 (tumor protein p53)
